# N,N-Dimethylsphing-4-enine

Organism: Homo sapiens
Source: DSigDB
Evidence: ChEMBL activity

Targets (3):
- PRKCA (protein kinase C alpha)
- SPHK1 (sphingosine kinase 1)
- SPHK2 (sphingosine kinase 2)
